# melanosome transport

Organism: Rattus norvegicus
Source: Gene Ontology annotations
Aspect: biological process
Evidence codes: IBA biological aspect of ancestor; IDA direct assay; IEA electronic annotation; ISO sequence orthology; ISS sequence or structural similarity

The directed movement of melanosomes into, out of or within a cell, or between cells, by means of some agent such as a transporter or pore.

Genes annotated directly (6):
- Bloc1s6 (biogenesis of lysosomal organelles complex 1 subunit 6): involved in, ISS; IBA; IEA
- Map2k1 (mitogen activated protein kinase kinase 1): involved in, IDA PMID:15753041
- Mreg (melanoregulin): acts upstream of or within, ISO | involved in, IEA; IBA
- Rab11a (RAB11a, member RAS oncogene family): involved in, ISS; IBA; IEA; ISO
- Rab11b (RAB11B, member RAS oncogene family): involved in, ISS; ISO
- Rab17 (RAB17, member RAS oncogene family): involved in, IEA; ISO

Genes annotated directly: acts upstream of or within, ISO (5):
Dctn1, Dctn2, Myo5a, Rab27a, Asip

Genes annotated directly: involved in, ISO (4):
Rab1a, Bloc1s5, Bloc1s3, Gpr143

Identifier: GO:0032402
Parent terms: is a melanosome localization; is a establishment of melanosome localization; is a pigment granule transport
